CDKN2D (Homo sapiens): relations recorded in curated interaction databases

CDKN2D interacts with AK2 (BioGRID) [PMID 24981860]; APP (BioGRID) [PMID 21832049]; BRCA1 (BioGRID) [PMID 17334399]; BTG1 (IntAct/BioGRID) [PMID 27107012]; C1orf94 (IntAct/BioGRID) [PMID 21516116, 25416956, 31515488]; CCND1 (HPRD) [PMID 7739547]; CCND2 (HPRD) [PMID 7739547]; CCND3 (IntAct/BioGRID) [PMID 32296183]; CDC37 (BioGRID) [PMID 24981860]; CDC42BPA (BioGRID) [PMID 33961781]; CDK4 (IntAct/BioGRID/HPRD) [PMID 7739547, 7739548, 10022865, 16189514, 23602568, 23718855 and 10 more]; CDK6 (BIND/IntAct/DIP/BioGRID/HPRD) [PMID 9751050, 9751051, 10022865, 23602568, 25416956, 26186194 and 5 more]; CDKN2A (BioGRID) [PMID 24981860]; CDKN2B (BioGRID) [PMID 24981860]; CDKN2C (BioGRID) [PMID 24981860]; CEP19 (BioGRID) [PMID 33961781]; CFAP90 (IntAct/BioGRID) [PMID 32296183]; CGGBP1 (IntAct/BioGRID) [PMID 32296183]; CTBP1 (IntAct/BioGRID) [PMID 27107012]; DDIT4L (IntAct/BioGRID) [PMID 32296183]; DMRTB1 (BioGRID) [PMID 30217970]; DYNLT2B (IntAct/BioGRID) [PMID 32296183]; EIF4G1 (IntAct/BioGRID) [PMID 32296183]; FAM228A (IntAct/BioGRID) [PMID 32296183]; FAM86C1P (IntAct/BioGRID) [PMID 32296183].
CDKN2D interacts with FHL3 (BioGRID) [PMID 30217970]; GATAD2B (IntAct/BioGRID) [PMID 32296183]; GLYR1 (IntAct/BioGRID) [PMID 32296183]; GORASP2 (IntAct/BioGRID) [PMID 32296183]; GSC2 (IntAct/BioGRID) [PMID 32296183]; H1-1 (BioGRID) [PMID 33961781]; HIF1AN (IntAct/DIP) [PMID 17003112]; HSD17B14 (IntAct/BioGRID) [PMID 25416956, 27107012, 32296183]; IKZF3 (IntAct/BioGRID) [PMID 21516116, 25416956, 31515488]; INCA1 (IntAct/BioGRID) [PMID 25416956, 31515488, 32296183]; KRT75 (IntAct/BioGRID) [PMID 32296183]; LNX1 (IntAct/BioGRID) [PMID 32296183]; LONRF1 (IntAct/BioGRID) [PMID 32296183]; LSM3 (BioGRID) [PMID 30217970]; MAPK1 (BioGRID) [PMID 24981860]; MEI4 (IntAct/BioGRID) [PMID 32296183]; MEOX2 (BioGRID) [PMID 32296183]; MRPL30 (BioGRID) [PMID 33961781]; MSS51 (IntAct/BioGRID) [PMID 32296183]; MTF2 (IntAct/BioGRID) [PMID 32296183]; MTFP1 (BioGRID) [PMID 33961781]; NDUFB7 (IntAct/BioGRID) [PMID 32296183]; NIF3L1 (IntAct/BioGRID) [PMID 32296183]; NME4 (IntAct/BioGRID) [PMID 32296183]; NMI (BioGRID) [PMID 30217970].
CDKN2D interacts with NR4A1 (IntAct/BioGRID) [PMID 25416956, 31515488]; NR4A2 (IntAct/BioGRID) [PMID 25416956, 31515488, 32296183]; NR4A3 (IntAct/BioGRID) [PMID 32296183]; PICK1 (IntAct/BioGRID) [PMID 32296183]; PMCH (BioGRID) [PMID 33961781]; PRDX5 (IntAct/BioGRID) [PMID 32296183]; PRIMPOL (IntAct/BioGRID) [PMID 32296183]; PSMA1 (IntAct/BioGRID) [PMID 32296183]; PTER (BioGRID) [PMID 33961781]; QKI (BioGRID) [PMID 30217970]; RARRES2 (BioGRID) [PMID 33961781]; RBM12 (BioGRID) [PMID 33961781]; REL (IntAct/BioGRID) [PMID 32296183]; RIGI (BioGRID) [PMID 32513696]; RUFY4 (IntAct/BioGRID) [PMID 32296183]; SAXO1 (IntAct/BioGRID) [PMID 32296183]; SDCBP (IntAct/BioGRID) [PMID 32296183]; SH3GLB1 (BioGRID) [PMID 30217970]; SH3GLB2 (BioGRID) [PMID 30217970]; TBC1D17 (IntAct/BioGRID/HPRD) [PMID 16189514]; TEX11 (BioGRID) [PMID 30217970]; THAP1 (IntAct/BioGRID) [PMID 32296183]; TSG101 (BioGRID) [PMID 30217970]; TSGA10IP (IntAct/BioGRID) [PMID 32296183]; UQCC2 (IntAct/BioGRID) [PMID 32296183].
CDKN2D interacts with VGLL1 (IntAct/BioGRID) [PMID 32296183]; YPEL3 (BioGRID) [PMID 32296183]; ZBTB32 (IntAct/BioGRID) [PMID 32296183]; ZNF396 (IntAct/BioGRID) [PMID 32296183]; ZNF620 (IntAct/BioGRID) [PMID 32296183]; ZNF688 (IntAct/BioGRID) [PMID 32296183]; ZNF774 (IntAct/BioGRID) [PMID 32296183]; ZNF785 (BioGRID) [PMID 32296183].